Cell type: Plasmablast, Peripheral blood
Species: Homo sapiens
Database: CellMarker 2.0
Cell Ontology: CL:0000980
Papers: Variations of B cell subpopulations in peripheral blood of healthy Mexican population according to age: Relevance for diagnosis of primary immunodeficiencies. Allergologia et immunopathologia 2016 (PMID 27780620) | CD4 + CD25 + LAG3 + T Cells With a Feature of Th17 Cells Associated With Systemic Lupus Erythematosus Disease Activity. Frontiers in immunology 2019 (PMID 31354747) | Longitudinal Multi-omics Analyses Identify Responses of Megakaryocytes, Erythroid Cells, and Plasmablasts as Hallmarks of Severe COVID-19. Immunity 2020 (PMID 33296687)
Tissue: Peripheral blood
Condition: normal

Marker genes (6):
- CD19 (CD19 molecule): experiment (PMID 27780620, 31354747)
- CD24 (CD24 molecule): experiment (PMID 27780620)
- CD27 (CD27 molecule): experiment (PMID 31354747, 33296687)
- CD38 (CD38 molecule): experiment (PMID 27780620, 31354747, 33296687)
- MZB1 (marginal zone B and B1 cell specific protein): experiment (PMID 33296687)
- TNFRSF17 (TNF receptor superfamily member 17): experiment (PMID 33296687)
